# cytoskeleton-nuclear membrane anchor activity

Organism: Saccharomyces cerevisiae S288C
Source: Gene Ontology annotations
Aspect: molecular function
Evidence codes: IDA direct assay; IMP mutant phenotype

The binding activity of a molecule that brings together a cytoskeletal protein or protein complex and a nuclear membrane lipid or membrane-associated protein, in order to maintain the localization of the cytoskeleton at a specific location of the nuclear membrane.

Genes annotated directly (2):
- CSM4 (Csm4p): enables, IMP PMID:32059771
- MPS2 (Mps2p): enables, IMP PMID:32059771; IDA (part of meiotic telomere tethering at nuclear periphery; occurs in chromosome, telomeric region; occurs in meiotic nuclear membrane microtubule tethering complex) PMID:32967926

Identifier: GO:0140444
Synonyms: cytoskeletal protein-nuclear membrane adaptor activity; cytoskeletal protein-nuclear membrane anchor activity; cytoskeleton nuclear membrane anchor activity; nuclear membrane-cytoskeleton anchor activity
Parent terms: is a protein-membrane adaptor activity
